# Short palpebral fissure

Organism: Homo sapiens
Source: DisGeNET, all sources
Class: Finding

Score 0.1 to 0.3 (91):
- BRCA1 (BRCA1 DNA repair associated)
- BRCA2 (BRCA2 DNA repair associated)
- CHD4 (chromodomain helicase DNA binding protein 4)
- CHN1 (chimerin 1)
- COL2A1 (collagen type II alpha 1 chain)
- ERCC4 (ERCC excision repair 4, endonuclease catalytic subunit)
- FANCA (FA complementation group A)
- FANCC (FA complementation group C)
- FANCD2 (FA complementation group D2)
- FANCE (FA complementation group E)
- BPTF (bromodomain PHD finger transcription factor)
- FANCB (FA complementation group B)
- FANCF (FA complementation group F)
- FANCG (FA complementation group G)
- FOXE3 (forkhead box E3)
- GJA1 (gap junction protein alpha 1)
- GJB2 (gap junction protein beta 2)
- HNRNPH2 (heterogeneous nuclear ribonucleoprotein H2)
- KCNJ2 (potassium inwardly rectifying channel subfamily J member 2)
- KRAS (KRas proto-oncogene, GTPase)
- LIFR (LIF receptor subunit alpha)
- LMNA (lamin A/C)
- SMAD4 (SMAD family member 4)
- KMT2A (lysine methyltransferase 2A)
- MUSK (muscle associated receptor tyrosine kinase)
- MYCN (MYCN proto-oncogene, bHLH transcription factor)
- ORC1 (origin recognition complex subunit 1)
- PEX1 (peroxisomal biogenesis factor 1)
- RAD51 (RAD51 recombinase)
- RAD51C (RAD51 paralog C)
- SMARCA2 (SWI/SNF related BAF chromatin remodeling complex subunit ATPase 2)
- SOS1 (SOS Ras/Rac guanine nucleotide exchange factor 1)
- SOX9 (SRY-box transcription factor 9)
- SOX11 (SRY-box transcription factor 11)
- TBX1 (T-box transcription factor 1)
- TBX15 (T-box transcription factor 15)
- TTN (titin)
- XRCC2 (X-ray repair cross complementing 2)
- ZNF148 (zinc finger protein 148)
- MOGS (mannosyl-oligosaccharide glucosidase)
- USP9X (ubiquitin specific peptidase 9 X-linked)
- RBM10 (RNA binding motif protein 10)
- SMC1A (structural maintenance of chromosomes 1A)
- CDK13 (cyclin dependent kinase 13)
- DCHS1 (dachsous cadherin-related 1)
- MAFB (MAF bZIP transcription factor B)
- HUWE1 (HECT, UBA and WWE domain containing E3 ubiquitin protein ligase 1)
- ZMPSTE24 (zinc metallopeptidase STE24)
- MAD2L2 (mitotic arrest deficient 2 like 2)
- TXNL4A (thioredoxin like 4A)
- MAPRE2 (microtubule associated protein RP/EB family member 2)
- MED13L (mediator complex subunit 13L)
- EXOSC2 (exosome component 2)
- KAT6B (lysine acetyltransferase 6B)
- POLR1A (RNA polymerase I subunit A)
- AUTS2 (activator of transcription and developmental regulator AUTS2)
- UBE2T (ubiquitin conjugating enzyme E2 T)
- SLC25A24 (solute carrier family 25 member 24)
- DONSON (DNA replication fork stabilization factor DONSON)
- GMNN (geminin DNA replication inhibitor)
- LARP7 (La ribonucleoprotein 7, transcriptional regulator)
- PRMT7 (protein arginine methyltransferase 7)
- MAGEL2 (MAGE family member L2)
- FANCL (FA complementation group L)
- RFWD3 (ring finger and WD repeat domain 3)
- FANCI (FA complementation group I)
- CHD7 (chromodomain helicase DNA binding protein 7)
- ERMARD (ER membrane associated RNA degradation)
- KIF15 (kinesin family member 15)
- SALL4 (spalt like transcription factor 4)
- SNX14 (sorting nexin 14)
- FANCM (FA complementation group M)
- ALX4 (ALX homeobox 4)
- PIEZO2 (piezo type mechanosensitive ion channel component 2)
- SMOC1 (SPARC related modular calcium binding 1)
- BCL11B (BCL11 transcription factor B)
- THOC6 (THO complex subunit 6)
- FAT4 (FAT atypical cadherin 4)
- PALB2 (partner and localizer of BRCA2)
- ASXL3 (ASXL transcriptional regulator 3)
- SLC2A10 (solute carrier family 2 member 10)
- BRIP1 (BRCA1 interacting DNA helicase 1)
- TMEM107 (transmembrane protein 107)
- SLX4 (SLX4 structure-specific endonuclease subunit)
- COL25A1 (collagen type XXV alpha 1 chain)
- UBE3B (ubiquitin protein ligase E3B)
- COG7 (component of oligomeric golgi complex 7)
- B3GLCT (beta 3-glucosyltransferase)
- TUBB (tubulin beta class I)
- STAC3 (SH3 and cysteine rich domain 3)
- TTN-AS1 (TTN antisense RNA 1)

UMLS: C0423112
